# ZNF84 (zinc finger protein 84)

Organism: Homo sapiens
Source: ChEA3 tissue library, lung
Content: genes co-expressed with the factor in samples of this tissue

Co-expressed genes (300):
CCDC14, ZMYM2, ZKSCAN8, ZC3H11A, TIA1, CHD6, ZKSCAN1, ZNF248, TTC3, GTF2I, RBM26, ZNF514, ZNF532, ZNF704, PRP4K, FUBP1, SF3B1, RBM12B, ANKRD26, SRSF11, TPR, ASH1L, ZNF510, PNISR, UBN2,
SETD5, BPTF, PTAR1, DMTF1, ZNF292, MEX3A, USP34, NBPF11, PAXBP1, LUC7L3, TUT4, CREBZF, ZNF300, ZNF711, KLHL23, SMC5, PUM2, UBR5, CTPS2, MYSM1, MBTD1, CEP95, ZNF207, NF1, NR2C2,
ZMYM4, OGT, TNRC6A, MYEF2, FNBP1L, ZNF197, ALMS1, NKTR, ZNF33A, PCGF3, ZNF644, MED13, TET1, MATR3, SMAD4, DCAF16, FAN1, TOP2B, SMAD5, BRWD1, HP1BP3, UBE3A, HECTD4, WDR27, ZNF678,
PTBP2, DOP1A, ZNF606, MGA, CHD8, ADGRA3, ZNF418, RBAK, HMGN1, TARBP1, WASH5P, SUCO, ANKRD17, CCNT2, RAVER2, DDX17, RIF1, ZFP62, BCLAF1, ZNF776, PCM1, CEP350, SMG1, KIDINS220, KDM5B,
NAPEPLD, PHIP, U2SURP, CPLANE1, BIRC6, HECTD2, TNKS, TRIM24, ATRX, BTAF1, EFNB3, RBM12, ZNF195, ZNF577, SMARCAD1, SREK1, ZBED6, PHF3, ZNF621, HOOK1, BAZ2B, NIPBL, STOX2, ZZZ3, SETD2,
ZNF664, ZBED5, ZDHHC17, MED23, ZNF254, SOS1, LIG3, MTX3, SP1, SLC35E2B, VANGL2, ZFYVE16, MRE11, ZNF318, ZNF587B, CEP290, CLK2, SUGP2, RUFY3, ZNF780B, PRRC2C, CUL5, GOLGB1, TRMT13, ZNF451,
MPDZ, SENP6, TMEM260, MIB1, POGZ, RB1CC1, TP53BP1, NBPF12, ZNF189, CHD9, ZNF782, UBR3, ZNF91, PRR14L, LRP6, KANSL1, BDP1, KMT5B, PCMTD2, ZNF528, PKP4, SLC25A36, CHD2, NUCKS1, APPBP2,
AC024937.6, COL27A1, SP3, ZBTB41, CLOCK, PDS5A, HUWE1, MDN1, RBBP4, PTPRD, CCNL2, RBM25, DIDO1, PBRM1, ZNF507, PSMD10P1, CEP97, NREP, GOLGA8B, DLG3, NSD3, ZNF43, POGK, GPATCH2L, RYK,
PGAP1, SLC25A27, KMT2C, ATAT1, BRWD3, ZNF354C, VASH2, PRPF40A, PHF10, EPHA7, SS18L1, TMEM123, VPS13A, FREM1, UNC5C, NPEPPS, ZBTB5, AHSA2P, SMARCA5, BLTP1, KMT2A, SCAF8, NFRKB, AKAP9, RFX7,
DGCR8, ETAA1, ZNF736, ZNF594, BOD1L1, HNRNPU, DICER1, CD46, WDR19, KIF1B, FANCM, NCBP3, TRIM33, USP24, EPM2AIP1, ATG2B, ARFGEF1, PAN2, TMEM65, RP11-1023L17.1, PIKFYVE, SNRNP48, N4BP2L2, ZNF518B, FHIP2A,
XPO1, ATAD2B, DST, PPP1R9A, SLC12A2, ZNF417, CHD7, RALGAPB, ELK4, PLCG1, WDFY3, SPIN1, ANKRD36, ZNF783, CRISPLD1, PHF20L1, DDX6, DPY19L4, CILK1, ZBTB37, ZNF286A, RPRD1A, NSD1, ST8SIA2, SUPT20H,
TET3, STAG3L5P, SMARCE1, DENND11, NUFIP2, RANBP2, CPSF6, ZBTB44, KIAA0753, MON2, PCNX4, TCF12, FAR1, CEP57, SUPT7L, NFIB, IL17RD, PHF12, PRPF3, ZNF33B, VCAN, ZNF107, PKN2, RGS7BP, FRYL
